# ZNF836 (zinc finger protein 836)

Organism: Homo sapiens
Source: ChEA3 tissue library, fibroblast
Content: genes co-expressed with the factor in samples of this tissue

Co-expressed genes (300):
RP3-343K2.4, CTD-2349P21.1, RSL24D1P5, AC009274.6, HNRNPFP1, KRT8P39, AC011753.6, RP11-144G6.13, AC018880.2, TERF1P1, RP1-181J22.1, MYO15A, FNTAP1, CTC-535M15.1, RSKR, MOGAT3, ITPRIPL1, PTAFR, NAALADL2, SPATA17, HEATR6, CD226, GJD2, AC000367.1, SLC36A2,
SNRPCP4, RBFOX3, TREM1, RP11-44M6.3, DDX6P1, RP1-34L19.1, ZNF320, ZNF397, SLC35F1, BTBD7P1, TTC39C, LIPH, AC213203.1, MIX23, CACNA1D, STK31, OR7E126P, KLHL30, U2AF1L4, IL5RA, ZBTB20, HTATSF1P1, RP11-24B13.2, RP11-111M22.2, CTD-2299E8.1,
PLD5, GS1-259H13.13, LRRC4C, NEK5, TIPE1, RGS9, RP11-764I5.1, CACNA1A, HNRNPA1P23, PRRT3, S100PBP, KHDRBS2, SLC26A4, ENPP7P5, PDE11A, FGF12, ZNF891, SPATA4, AMER3, PER2, LLNLF-187D8.1, TNFRSF25, SLC29A4, VSIG10, HIF3A,
GPR83, ZC2HC1C, EEF1A1P31, MYH7B, FAM124A, IFT54, TIMM17BP1, SCN2B, SHROOM1, RSRC1, PLAG1, RPS26P54, RNF122, ZDHHC15, ARHGEF26, NPAS3, NOG, KCNMB1, GCNT3, LYPD4, ZNF280B, XKR4, ERBB3, BTN3A2, RBM22P2,
RP11-154D6.2, ASS1P4, ZNG1E, GDPGP1, RPL12P12, EFCAB11, HOMER2, RP11-123C21.2, KSR2, METTL2A, SLITRK4, COMMD4, HNRNPA1P40, ERO1A, METTL16, LANCL3, ZYG11A, ARID3A, SCYL3, TMEM144, TRIM72, FILIP1, ABCC6P1, RRN3P3, ZNF570,
CTD-2124B8.2, ZNF527, TSLIG1, RP11-450H5.3, RPSAP48, PRCP, ZNF419, SLC3A1, CFAP157, THAP5, KLHDC1, RP11-503N18.5, GFOD1, HMGN1P19, HDHD3, CTD-2651B20.2, LPIN3, EEF1A1P8, SLC30A7, CHST6, RAB33B, RASL12, PIGFP1, MARVELD3, RP3-486D24.1,
ZNF268, MEIOC, PLEKHA3, RAD52, DPP6, PDZD7, FFAR2, RP5-994D16.11, RP11-488L18.1, RIPOR2, CNR2, RHD, FCGR2A, STRIP2, FBXL17, FLG2, DNAAF11, GDAP2, RP11-334E6.2, PPIL6, FOXP2, SP110, EYA1, CCNL1, DNASE1,
ACTP1, CACNA1E, ZNF333, PTEN, CADPS, HELB, ADNP, GPLD1, RAB12, RP5-935K16.2, HNRNPA1P54, ZNF429, NOCT, RP11-163G10.2, RP11-451G4.2, CRPPA, FAM184B, MACC1, RP11-466F5.6, CEP152, RYR3, TMEM68, ZNF662, HNRNPA1P53, RP3-455H14.1,
SLC41A2, CCNB3P1, ZSWIM1, MS4A10, MDM4, TMOD1, AKR1B1P4, RHOXF2B, SH2D3A, SNRPCP2, RP11-617J18.1, ABHD18, TNFSF13B, ACTG1P21, SFI1, RAB2B, SLITRK5, MPZL3, AC091493.1, NHSL1, BMPR1B, AC079834.1, CCR6, PCDHB1, BPNT1,
CDC42SE2, LL0XNC01-131B10.2, RP11-820K3.2, RP11-286N22.8, PIAS2, MRPS23, GLDN, SULT1A1, DCLRE1C, LDB3, MAST4, MEMO1, FGF7P1, C2orf68, KXD1, FAM76A, DAAM1, ATP5F1AP3, AC074141.3, AC105342.1, RBM6, CARD8, SIX3, DCP1A, GP2,
NKX3-1, SUZ12P1, RP11-215A21.2, PRRT2, C16orf54, MMAB, PIGX, NOX4, CTC-543D15.1, SLC43A2, GSTM3, RP4-641G12.4, KLHL33, CLEC4M, LMO3, GAPDHP41, RP11-62E14.2, ACSL6, RP11-111F16.2, ELAVL4, SKIDA1, LA16C-3G11.7, RPL21P135, RP11-136I14.3, RP11-190G13.4,
FAM234B, IFT22, LGI1, BROX, ELOVL6, RPL7AP73, EEF1GP8, EFR3B, KIAA1210, CT55, ZNF506, ZNF578, FAM74A4, CDKL1, RP1-6P5.2, ZNF483, CTD-2521M24.4, CCNC, DRD2, ZNF385D, HEPACAM, BTF3P14, RBBP5, MAGEB10, PEAK3
